# post-Golgi vesicle-mediated transport (GO:0006892)

Organism: Mus musculus
Source: miEAA, GO Annotations indirect mature

microRNAs (30):
mmu-miR-129-1-3p, mmu-miR-129-2-3p, mmu-miR-140-5p, mmu-miR-150-5p, mmu-miR-15a-5p, mmu-miR-17-5p, mmu-miR-181a-5p, mmu-miR-185-5p, mmu-miR-1896, mmu-miR-1951, mmu-miR-1960, mmu-miR-19b-3p, mmu-miR-290a-5p, mmu-miR-292a-5p, mmu-miR-3064-5p, mmu-miR-3085-3p, mmu-miR-3087-3p, mmu-miR-3110-5p, mmu-miR-340-5p, mmu-miR-3470b, mmu-miR-3473a, mmu-miR-5101, mmu-miR-5125, mmu-miR-5127, mmu-miR-669b-5p,
mmu-miR-741-3p, mmu-miR-758-3p, mmu-miR-876-3p, mmu-miR-882, mmu-miR-9-5p
